SETDB1 (SET domain bifurcated histone lysine methyltransferase 1)
Homo sapiens, ChIP-Atlas target genes

Method: ChIP-seq peaks within 1 kb of the transcription start site, averaged over public experiments; at most 1,000 genes are listed

Genes ranked by mean peak score (1000):
YPEL3, MTRNR2L8, FEM1C, MTRNR2L2, KDM3A, ZNF562, UTP11, DHX40, LRIF1, ALKBH3, KCNJ15, ZCCHC7, SNIP1, LUC7L2, FMC1-LUC7L2, RPA2, TMED1, TRIP4, ATL3, RGPD2, RGPD1, CCDC59, FMC1, SPOP, YWHAQ,
ARHGAP39, ZNF623, CEP72, SNRPB2, MTRNR2L9, TASOR, RPF1, COX16, XKR6, ZNF280C, WDR36, MZT1, BORA, C1orf74, TPRKB, AIP, MTRNR2L10, GPR180, ACTL8, CDIP1, PSMB7, VTA1, NMBR, MAN2A1, PIP4P1,
CEP295, HLTF, CEP85, C10orf88, FAAH, COPS4, ZNF117, PGBD2, VPS29, RAD9B, NOS3, EXD1, CHP1, EIF4E, CFAP20, TAF7, TRIM44, KHSRP, KDM3B, RC3H2, AK2, ZNF280D, NUF2, USP44, TRAPPC8,
REEP3, JMJD1C, ZCWPW1, MEPCE, TAOK2, EIF5A2, SLC33A1, AKAP10, TCERG1, HEMK2, RNF130, POC1B-GALNT4, ZNF473, VRK3, KRR1, HDAC2, LEMD3, AGGF1, TOMM40, ARFGAP3, NRBF2, ATF7IP, TTC14, WDR74, PLK2,
POLE4, DDX18, CENPF, MORC2, ZNF226, ZNF292, RHEB, ZNF134, MRPL3, CASP2, ZNF221, EXO5, RPS7, ANKRD54, ZFYVE27, ADSS2, KCTD9, CDCA2, MPZL3, PIK3R3, MTMR9, NKX3-2, FANCL, EVI5, ABCA3,
RNF32, GORASP2, EBNA1BP2, CFAP57, SGTA, RPL31, TRMT44, ACOX3, AAR2, MIS12, DERL2, CDC16, PRKAG2, CHFR, ARL4A, GTF3C3, POLDIP3, ZRANB2, DNAJC11, PAXBP1, TBC1D15, C14orf39, YJU2B, RHBDD1, TOP3B,
CNTRL, MTRNR2L6, COA3, CNTD1, STK25, RAMAC, HMGN3, E2F6, RANBP17, IFTAP, ZNF561, H2AX, RABGAP1, ZNF75A, TIGD7, SMIM12, SNRPD1, ZNF200, PET117, KAT14, C5, ZNF391, ITGB3BP, EFCAB7, LZTFL1,
SEC22B, ZNF331, CALM2, SSBP1, RFC1, KAT5, EHD2, PRAME, SUZ12, ZMYM6, TBC1D19, AATF, CSTF1, AURKA, NEK3, IMPACT, ZNF501, SRSF1, NPAS4, ARL6IP1, SDHAF3, TPK1, GLS2, HMGB2, COMMD2,
AKAP11, STAM2, MEX3C, SDAD1, ERCC6L2, TEX19, DHDDS, DYNLRB2, STK38L, FABP6, SRP19, RAB3GAP2, CCAR2, SIRT4, RNF216, SNX19, UTP3, TMEM185B, LAMP1, RPL41, CSTF3, NUP214, GLYATL1, RAP2A, CDK11A,
UBE2Q1, AEBP2, TCP1, SAE1, MRPL18, RPS29, LINC01638, CKLF-CMTM1, CKLF, MRPS33, ZNF426, CALCRL, KIF2A, IQSEC1, MRPS23, GINS3, SLC7A6OS, PRMT7, MTRNR2L1, KIF5C, THAP5, DNAJB9, TPR, ODR4, PHF20,
MED31, C17orf100, THNSL1, MIS18BP1, TRIM16L, PALM, FRG1, XKR9, LACTB2, CCDC126, ZNF302, METTL2A, ELOVL2, EIF2B3, GCHFR, DERL3, WDR11, MED23, RPS20, RBM17, CENPA, SNAI1, PODXL2, METTL2B, ANKRD13C,
RWDD1, IFT56, BAAT, TRIM59, H2AC16, IKZF3, PRIM2, USP37, CNOT9, ITPKC, COQ8B, PSMA1, C2CD5, CPPED1, MTFR2, ZNF580, ALG10, KLHL20, CYP2R1, SRFBP1, SGO2, ZMYM4, HSPE1-MOB4, HSPE1, HSPD1,
RANBP3, FAM234A, ZNF283, TIGD1, EIF4E2, MGA, ZNF140, PNPT1, TESK2, GNL3L, SCAF11, RAD52, SEH1L, SMN2, SMN1, MTERF1, TRA2B, DCP1B, CDK11B, WNK3, HNF4G, DGCR8, ZNF582, CCDC120, USP1,
ANKRD36C, ARL17B, ARL17A, SEPHS2, ZMAT1, RPS13, AP5B1, STXBP3, ZNF518A, STIL, CYB5B, TUBGCP3, BMS1, GOPC, XCR1, C2orf69, NOC3L, CDK5RAP2, EZR, DHRS13, ZSCAN31, PDE12, SNF8, MICOS13, HSD11B1L,
NDUFAF5, ESF1, LCLAT1, WDR89, IQSEC3, AMN1, VANGL1, NADK2, NEMF, MFF, MUL1, COX7A2, C3AR1, ZNF239, GSPT1, SLC44A1, TMEM167B, PC, MYO1H, MFAP3L, DMAP1, ZNF830, CCT6B, CCNC, ATG5,
CCNT2, LDAH, UBE4A, PNPO, BSDC1, RBSN, RALBP1, ZNF300, ZNF268, MTR, USF1, RPP25, LAS1L, HJURP, POT1, TSLIG3B, UBE2C, PMVK, FDXACB1, CFAP68, CMTR2, DIABLO, COX8A, MAP3K7, PDE3B,
ZNF594, SDF4, B3GALT6, LZTR1, THUMPD3, TIMM9, KIAA0586, POLR2M, RRP1B, HSF2BP, TMCO1, ACYP2, ZNF256, RPS14, PHAX, RUVBL1, CASP8, ANKRD36, TFB1M, GALK2, NDUFA6, ZGPAT, ARFRP1, CREBL2, FH,
HIBCH, ZSCAN12, DISP1, SYCE2, MAPK14, ZNF471, LTV1, ZNF510, PTPN4, THAP7, POLR1F, MMAA, U2SURP, CYP17A1, ZSWIM6, ZNF22, RIOK2, MTHFD2, GUCY1B1, PPIG, SIKE1, CENPS-CORT, CENPS, CCNT1, RBM28,
GTF3C5, NSUN5, GLB1L2, ALG10B, MEN1, GFM1, HTRA2, PMS2, PIGW, MYO19, AIMP2, PSMD9, HPD, KIF15, KIAA1143, RPLP0, ARMC1, PRPF18, STX16, MED4, CDK19, XKR7, OSCP1, DEFA6, KBTBD7,
ZNF559-ZNF177, ZNF559, PIAS3, ENOSF1, EFHD1, PCNA, COA7, KRTAP19-2, TMEM218, ZNF571, ZNF540, FBXL17, CCZ1B, TARBP2, ENO1, ZFR, PRMT1, AHR, STAG3, GPC2, CDK5RAP3, DNAH14, SUGCT, MPLKIP, GTF2B,
UBB, TFG, HLCS, CCNJ, ZNF891, ZNF10, FEM1B, PNPLA4, SLC25A36, ANAPC4, RPL26, CBR1, ABCG1, SKA2, PRR11, EEA1, FAM111A, S100A4, PRRG2, NOSIP, LMCD1, SLC45A4, ARL14EP, SMG8, NDUFA2,
IK, ANXA2R, AARS2, ZNF599, CCNB1, ATP2A1, DCTN4, ECHDC1, UIMC1, WTAP, SOD2, NR3C1, UBE2S, PEX3, ADAT2, MLH1, LSM5, IWS1, GTF2H2C_2, EPM2AIP1, GTPBP3, KATNA1, ZSCAN25, GCFC2, FMNL3,
FAM135A, TSPAN2, FAN1, TMEM275, MRPL45, H4C12, VPS26C, UBOX5, HDAC4, FASTKD5, ZBTB40, INTS4, CCT8, TAF5, TINF2, GGACT, ZUP1, PYROXD1, UBE2T, HSPBAP1, KPNA4, PNMA2, ELOVL5, ACBD4, ZFP30,
GSPT2, FAR1, PPP1R12C, IFT70A, TMEM186, PMM2, LCA5, EEFSEC, AKR1B1, KIF20A, BRD8, EIF3F, CRKL, RAB4A, AKR1A1, USPL1, TMEM260, HMGB1, SCAPER, TTC32, SPAG4, H2BC14, H2AC14, MKX, MRPS30,
H2BC11, H2AC11, CREM, ALG8, NXT2, SNRPC, CIMIP6, RACGAP1, SACK1D, AGPS, SPHK1, FOXRED2, TMEM106B, PPFIA4, MFAP3, FAM114A2, TEX14, RAD51C, RPL5, RPL26L1, ZFP41, TKTL1, CEP15, ZNF780A, SLC22A15,
CMSS1, GTF2H2C, ZNF232, RECQL, GOLT1B, RANBP2, KDM8, AGBL3, ZNF644, TACO1, SAYSD1, SLBP, MRPL48, TMEM268, OPA1, HPS5, GTF2H1, DDX50, CAND1, KBTBD6, HSD17B12, STC1, PCSK6, ZNF805, RMND1,
RBM15, PDE4A, DCPH1, GGA1, ASAH2B, AP3M2, ZNF266, MEST, MAT1A, MMS22L, STAT1, RYBP, UBQLN1, FDFT1, SULT6B1, CEBPZOS, RIPOR2, RMP64, SCAND3, RBM45, MTPN, LUZP6, TMEM101, PGRMC2, SPAG7,
DCTN6, LRRC8B, PRKAR1B, GCC1, NEDD1, TRIM4, ESCO2, SLC35D4, SEC61A1, HLA-E, CHMP3, ZNF184, PLEKHA3, MAPK1, FKBP7, RAB18, SHPRH, GTF3C4, DDX31, ZNF84, GRPEL2, PUM3, FANCF, TM4SF19, MRE11,
ANKRD49, COX7C, GTF2H2, TTI2, NME6, CYP20A1, TESK1, HEATR5A, PSPC1, GCA, ZNF428, INAFM2, CLCN7, C5orf63, AMD1, ADARB1, ZNF420, TMEM263, GOLIM4, ARF4, RUNDC3B, SLC49A4, ZNF197, VAPB, SMC3,
UMPS, C7orf25, PREPL, CAMKMT, ALKBH2, YTHDC2, PSMC1, RPIA, KIAA1586, SMIM35, EZH1, RAD50, CNIH1, ATIC, ZNF284, TRDMT1, ABCC4, IARS1, FAM220A, TRMO, ETFDH, C4orf46, N4BP2L2, PPIH, ZNF570,
ZNF569, SNRPE, CEP70, RRP15, NGDN, METTL13, SMPDL3A, CPQ, MPHOSPH6, PRR3, GNL1, ACBD6, SMG7, SACK1A, TSEN15, TTC33, RMDN1, RIF1, ZNF780B, TRAM1, ATR, CDC5L, HUS1, GNPDA2, PTPDC1,
PI4K2A, SLC25A21, CDPF1, CCDC90B, TOMM70, STARD3NL, SLC39A9, MNS1, LNP1, ERH, ZNF214, NLRP14, NCAPG, MDN1, ATP5MC2, SELENOK, TOMM20, SSU72, ZGRF1, LARP7, NFE2L1, FAM120B, TBC1D13, KLF9, ULBP1,
PSMD7, PUM2, OSTM1, CHCHD2, PARPBP, NUP37, ZNF829, ZNF568, PRPF3, YPEL1, HDHD5, FAF1, XYLB, CASS4, TTC5, DROSHA, C5orf22, KPNB1, FBXO4, APEH, ECT2, RMDN2, ZNF667, MAGOH, SLC35A4,
APBB3, PPIP5K2, GIN1, PTP4A2, UCHL5, RO60, NAGA, ASCC3, RABGEF1, MRPL40, HIRA, GATAD2A, NOP16, INO80C, HIGD2A, HBQ1, ZNF529, FLAD1, CDKL3, CYCS, DEMA1, HTR5A, GTF2A1, TTC12, PEX7,
MSANTD4, HPS3, GTF2H4, ZNF425, ZNF398, NSD3, MAPK8, PDGFRA, RASAL2, MCCC1, AKR1E2, STRA6, CACHD1, SCFD1, CERS6, SMPD2, PPIL6, ZBED11, C1orf174, HEATR1, DYNLT4, NOL8, CENPP, BTBD19, TMEM69,
RMND5A, LAMTOR1, TSSC4, SFPQ, MEIOC, SFT2D2, TRIM37, SLC9B1, TRMT61B, NSMCE4A, TRIM16, PRCC, ZNF502, TEX15, IDH3B, PPM1B, BOD1L1, POC5, HLF, DGAT2, STX18, FAM24B, PA2G4, MMADHC, EFCAB13,
BCKDHB, TMEM138, PEMT, MLF1, CYB561A3, APP, VMA21, ZNF354B, JRKL, GABPA, CCDC82, ATP5PF, PGGT1B, OIP5, NUSAP1, LRIG2, DUS3L, CDIPT, TSTD3P, SLC35B4, SCNM1, LYSMD1, ARHGAP11A-SCG5, ARHGAP11A, SFSWAP,
PTGR2, AGK, ZWILCH, RPL4, RARS1, MCCC2, C16orf95, MANF, CENPW, BCHE, RNF227, NPM1, ANXA11, SRSF10, MSL2, WDR48, SCN11A, PRRC2A, PDCD2L, MRPL17, SLC39A6, CCDC88C, C1orf53, PSMD5, HES6,
CDIN1, NSUN3, MTRNR2L3, DHFR2, WDR70, ZNF37A, TMA16, MTLN, MAGEB1, RBAK-RBAKDN, RBAK, H2BC17, TOMM5, NDUFB3, M6PR, KLRG1, HYCC2, ZNG1E, ZNG1C, ARL6, SETMAR, RAD54B, ATG16L1, TRPC4AP, RAD21,
PAFAH2, COA6, ZNF16, ACADM, RERE, PDZRN4, KLHL17, PRKDC, MCM4, NUDT15, NBPF1, MTF2, ZNF566, DCAF10, SESN3, CCZ1, ARMCX5-GPRASP2, ARMCX5, ALG13, LY6K, ZNF485, H4C11, ZNF879, ZNF875, TDRKH
